# Basolateral amygdalar nucleus, ventral part

Organism: Mus musculus
Source: Enrichr library Allen Brain Atlas
Set type: genes expressed above or below the brain average in a brain structure
Resource: http://www.brain-map.org/

Up-regulated or higher (301):
Riok3, Cplx4, Oma1, Hsd3b7, Zxdc, Abhd14b, Fstl3, Rfc3, C19ORF44, Edf1, Ascc2, Arhgef7, Tgfb3, L2hgdh, Rpusd1, Adgra2, Pcyox1, Prokr2, Rreb1, Cpped1, Tmlhe, Spryd4, Armc8, Olfm1, Dcaf7,
Cnot1, Lpar3, Fam162a, Hgf, Stc2, Tgm5, Ube2e3, Cyp8b1, Slc2a3, Clspn, C2ORF73, Papss2, Snrnp27, Ddx39a, Rbm15b, Ppp1r7, Ddi2, Zdhhc6, Shmt1, Prkcsh, Wtip, Cyb5b, Tarm1, Rcsd1, Adgrg6,
Csnk2b, Dnajb11, Cbx3, Coch, Fam110c, Rab30, Trmt5, Vps4a, Hip1, Eif2b4, Slc6a6, Ror1, Sh3bp1, Pla2g15, Blcap, Rufy4, Kcnc4, Pard6b, Tmed1, Thoc3, Pkp1, Pip5k1b, Mxd4, Ccl19, Paox,
Top3b, Des, Alg14, Tfpt, Lim2, Fbxo46, Elf2, Rars1, Esr1, Ifng, Slc17a4, Mybl1, Gdpd3, Omg, Marcksl1, Mgat5b, Lhfpl1, Macrod2, Otulinl, Uncx, Pak3, Mrpl37, Cdo1, Alkbh8, Cenpn,
Zdhhc5, Top1mt, Rbck1, Zcchc3, Dhrs11, Tmem39b, Edar, Itga4, Fem1a, Ptx3, Foxb1, Meig1, B4galt6, Bnc1, Fbf1, Plin2, Epn2, Efna1, Zfp346, Nkain2, Rdh12, Angel2, Sbno1, Eif2ak3, Rfx3,
Taf9, Slc25a35, Polr2k, Hnrnpul2, Csf3r, Phkb, Cdh4, Eef1e1, Bcl2l2, Egln2, Plaur, C1qtnf7, Usp10, Ccdc83, Gnpat, Tgfbr1, Prkci, Gtf2f2, Zhx1, Plscr4, Marchf9, Rcan1, Agpat5, Cbr1, Prkcz,
Ube2a, Abhd16a, Exosc2, Foxj3, Zdhhc21, Pcsk9, Gadl1, Nr2f1, Lsm12, Gnat3, Rxrb, Kcnv2, Noc2l, Lins1, Cdc34, Fance, Meaf6, Lime1, Plscr3, Mios, Vps26c, Clec1b, Tmem9, Epha3, Hinfp,
Lpl, Dok3, Aldh18a1, Ppm1m, ZNF395, Glod4, Alkbh2, Lypd1, Zfp706, KIAA1598, KIAA0020, Txndc11, Ccl4, Nfyb, Ilkap, Dyrk1a, Lmo7, Slitrk5, Tnr, Dnajc16, Fbxl6, Ppox, Klk9, Cfap68, Crnkl1,
Rax, Nras, Stim1, Hemk2, Dnajb12, C21ORF59, C9ORF85, Snu13, Prr3, Haus8, Vps11, Heatr1, Rmnd1, Fgd2, Hook2, Grb7, Zfp787, Kctd4, Mrps21, Fam149b, Gpr85, Kcnk13, Kif18a, Dnajc24, Pyy,
Ccdc54, Slc26a2, Trhr, Ess2, Ikbkb, Pcf11, Pth1r, Six1, Gmip, Glt8d1, Fat1, Necab2, C10ORF35, Tmem236, Tek, Cep55, Atg10, Pold1, Btk, Ankra2, Gas1, Chek1, Acvr2a, Chchd6, Scnn1g,
Cmbl, Esrp1, Traf1, Grhl1, Ulbp1, Pkp4, Pcgf1, Mapk9, Negr1, Ssr3, Parp14, Fndc4, Eif2b2, Epm2a, Dus1l, Calhm5, MORC2, Camk2d, Xpo7, Tceal5, Junb, Lcor, Creb3, Nacc1, Zfp647,
Ap2m1, Pde3b, Slc4a10, Abca8b, Nectin1, Ppp4r3b, Ppp1r9b, Sbsn, Scyl1, Glce, Thap2, Scn11a, Ptrh2, Ttc14, Tmem9b, Ccdc137, Smoc1, Trpc4ap, Bbs7, Commd10, Saa1, Tmem40, Myh4, Ptdss2, Tfcp2,
Dmtf1

Down-regulated or lower (300):
Abcc4 Acadl Acbd3 Ccr10 Adamtsl3 Adamtsl4 Afp Agtrap Agxt2 Akap12 Ano7 Anxa4 Anxa5 Apeh Arhgef10 Arhgef10l Arhgef15 Arpc2 Awat2 Baz2b Bcl6b Bend3 Brdt C11ORF52 C12ORF73
C14ORF80 C15ORF26 C17ORF89 C2cd4a C2ORF44 C2ORF61 C6ORF120 C7ORF62 C9ORF50 C9ORF69 C9orf72 Ca14 Carns1 Cavin4 Ccdc120 Ccdc61 Ccl1 Cd151 Cd55 Cdh1 Cdr2 Cdr2l Cebpg Cenpo Cenpp
Cfd Cfh Chchd10 Chchd7 Cib1 Cib3 Clcnkb Cldn12 Cldn4 Clec14a Cndp1 Col11a2 Crbn Crppa Cyb5d1 Cyp27a1 Cyp2r1 Dek Deptor Disp1 Dlec1 Dnajc19 Dnajc5b Dock11 Drc11
Eif4b Elovl5 Enpep Ephb1 Esyt1 Fabp12 Fam163a Fam170b Fam184a Fancc Fbxo32 Fermt3 Fgf16 Fitm1 G6pdx Ggct Glb1l Glra1 Gnb3 Golgb1 Gp2 Gp9 Gpat2 Gpr135 Grm6
Gtse1 Gsr Gyg1 H1f6 Hemgn Hemk1 HIST2H3A Hivep1 Hjurp Hormad1 Hoxa10 Hpse Hus1 Hvcn1 Hyal4 Ifngr1 Ints4 Isca2 Itfg2 Itga3 Itga5 Itga7 Itga8 Itgax Itgb1
Jup Kcng4 Kcnh6 Kcnip4 Kcnj8 Kcnmb2 KIAA2018 Kif13a Klf15 Klk6 Kntc1 Krtcap3 Lamp2 Lgals3bp Lingo4 Lipa Lipc LOC102723903 Lpar6 Lpo Lrg1 Lrrc10b Lsm5 Ly6g6d Map7d3
Mbip Mep1b Metrn Mitd1 Mkrn3 Mpzl3 Mrgpre Mrgprx1 Mrpl24 Mrps11 Msi1 Msl1 Mul1 Musk Myf5 Nags Nbas Nlrp3 Nmral1 Npc1 Nr1h2 Nr5a1 Nrip2 Nsmaf Ntaq1
Ntn4 Nus1 Odam Opalin Or10j5 Or10q1 Or1j1 Or4k5 Or51e1 Or52b4 Or52h1 Or6n1 Pak4 Pals2 Pank2 Pappa2 Patl2 Pcbd1 Pcolce Pdcd1 Pdcl2 Pdp2 Pex13 Phactr4 Phospho1
Pirt Pkp3 Plaat1 Plcb4 Plcd1 Pld5 Plekha8 Plin3 Plod1 Ppie Pptc7 Prdx1 Prpsap2 Psmg2 Ptgds Ptger1 Pmp22 Pym1 Rad50 Rbm27 Rnf8 Rp1 Rttn Samd10 Scn1a
Scn4b Scrn2 Selenbp1 Sema3d SERPINB1 Serpinf1 Sfr1 Sgpp2 Shd Sit1 Slc12a3 Slc25a15 Slc25a39 Slc30a10 SLC35E2B Slc38a2 Slc39a2 Snupn Sorbs3 Sord Sox15 Sp1 Spice1 Srebf1 Sspn
Stard5 Stbd1 Stk24 Stk33 Sufu Syde1 Tas2r146-ps1 Tchp Tektl1 Tex9 Thnsl1 Timm8a1 Tjp3 Tmem151b Tmem169 Tmem200a Tmem232 Tmem67 Tmx1 Tmx3 Tprkb Tsc22d3 Tspan12 Tspan8 Tstd2
Ttk Ttll10 Ttpa Tubb1 Tymp Ube2u Ugt8a Uqcr10 Urod Usp42 Utf1 Vsig10l Vsig2 Vwce Vwf Zbtb12 Zc4h2 Zcchc17 Zcrb1 Zfp276 Zfp579 Zic5 ZNF251 ZNF559-ZNF177 ZNF567
